Organism: Mus musculus
Source: TransmiR v3, ChIP-seq

Level 1: binding at a predicted promoter (145):
- mmu-mir-290b
- mmu-mir-5627
- mmu-mir-6943
- mmu-mir-27a
- mmu-mir-7671
- mmu-mir-6973b
- mmu-mir-8116
- mmu-mir-187
- mmu-mir-3100
- mmu-mir-12202
- mmu-mir-5129
- mmu-mir-7216
- mmu-mir-6385
- mmu-mir-195a
- mmu-mir-1956
- mmu-mir-1941
- mmu-mir-7220
- mmu-mir-8115
- mmu-mir-5135
- mmu-mir-1946b
- mmu-mir-6977
- mmu-mir-12189
- mmu-mir-8090
- mmu-mir-6926
- mmu-mir-3086
- mmu-mir-219a-1
- mmu-mir-2861
- mmu-mir-10a
- mmu-mir-7666
- mmu-mir-12196
- mmu-mir-6769b
- mmu-mir-12201
- mmu-mir-6415
- mmu-mir-7085
- mmu-mir-12186
- mmu-mir-146b
- mmu-mir-1945
- mmu-mir-12188
- mmu-mir-7658
- mmu-mir-12206
- mmu-mir-8120
- mmu-mir-9718
- mmu-mir-101c
- mmu-mir-12187
- mmu-mir-12193
- mmu-mir-1970c
- mmu-mir-762
- mmu-mir-6927
- mmu-mir-6347
- mmu-mir-8111
- mmu-mir-6980
- mmu-mir-5615-1
- mmu-mir-688
- mmu-mir-7227
- mmu-mir-20a
- mmu-mir-713
- mmu-mir-3093
- mmu-mir-3074-2
- mmu-mir-24-2
- mmu-mir-6397
- mmu-mir-151
- mmu-mir-8119
- mmu-mir-1902
- mmu-mir-135a-1
- mmu-mir-138-2
- mmu-mir-338
- mmu-mir-142b
- mmu-mir-1962
- mmu-mir-17
- mmu-mir-5620
- mmu-mir-19b-1
- mmu-mir-3083b
- mmu-mir-718
- mmu-mir-6924
- mmu-mir-8096
- mmu-mir-126a
- mmu-mir-5104b
- mmu-mir-12192
- mmu-mir-12180
- mmu-mir-3057
- mmu-mir-6982
- mmu-mir-6538
- mmu-mir-1932
- mmu-mir-3102
- mmu-mir-6981
- mmu-mir-7019
- mmu-mir-9-1
- mmu-mir-141
- mmu-mir-18a
- mmu-mir-92a-1
- mmu-mir-6896
- mmu-mir-328
- mmu-mir-5119
- mmu-mir-497b
- mmu-mir-687
- mmu-mir-496b
- mmu-mir-451b
- mmu-mir-28a
- mmu-mir-6546
- mmu-mir-5615-2
- mmu-mir-1900
- mmu-mir-6974
- mmu-mir-1970b
- mmu-mir-12197
- mmu-mir-3960
- mmu-mir-1907
- mmu-mir-1955
- mmu-mir-5136
- mmu-mir-7233
- mmu-mir-695
- mmu-mir-497a
- mmu-mir-8099-1
- mmu-mir-3473c
- mmu-let-7k
- mmu-mir-6369
- mmu-mir-1191b
- mmu-mir-1968
- mmu-mir-6376
- mmu-mir-6236
- mmu-mir-196b
- mmu-mir-12185
- mmu-mir-19a
- mmu-mir-3079
- mmu-mir-7047
- mmu-mir-7040
- mmu-mir-12191
- mmu-mir-1953
- mmu-mir-200c
- mmu-mir-130c
- mmu-mir-8105
- mmu-mir-7679
- mmu-mir-504
- mmu-mir-6244
- mmu-mir-3087
- mmu-mir-12178
- mmu-mir-8091
- mmu-mir-23a
- mmu-let-7i
- mmu-mir-484
- mmu-mir-9b-2
- mmu-mir-292b
- mmu-mir-681
- mmu-mir-6366
- mmu-mir-7055
- mmu-mir-7681

Level 2: binding at a promoter supported by high-throughput data (446):
mmu-let-7a-1 mmu-let-7d mmu-let-7f-1 mmu-let-7f-2 mmu-let-7g mmu-mir-101a mmu-mir-101b mmu-mir-103-1 mmu-mir-103-2 mmu-mir-106a mmu-mir-106b mmu-mir-107 mmu-mir-1190 mmu-mir-1191a mmu-mir-1192 mmu-mir-1198 mmu-mir-1249 mmu-mir-128-1 mmu-mir-1291 mmu-mir-1306 mmu-mir-130b mmu-mir-140 mmu-mir-142a mmu-mir-144 mmu-mir-146a
mmu-mir-148a mmu-mir-148b mmu-mir-150 mmu-mir-155 mmu-mir-15a mmu-mir-15b mmu-mir-16-1 mmu-mir-16-2 mmu-mir-1668 mmu-mir-181a-1 mmu-mir-181a-2 mmu-mir-181b-1 mmu-mir-181b-2 mmu-mir-1839 mmu-mir-1843b mmu-mir-185 mmu-mir-186 mmu-mir-188 mmu-mir-1892 mmu-mir-1893 mmu-mir-1894 mmu-mir-1896 mmu-mir-1898 mmu-mir-18b mmu-mir-191
mmu-mir-1927 mmu-mir-1929 mmu-mir-1930 mmu-mir-1931 mmu-mir-1933 mmu-mir-1934 mmu-mir-1938 mmu-mir-193b mmu-mir-1942 mmu-mir-1943 mmu-mir-1947 mmu-mir-1949 mmu-mir-1950 mmu-mir-1951 mmu-mir-1957a mmu-mir-1958 mmu-mir-1960 mmu-mir-1964 mmu-mir-1966 mmu-mir-1967 mmu-mir-1981 mmu-mir-1982 mmu-mir-19b-2 mmu-mir-1b mmu-mir-207
mmu-mir-20b mmu-mir-210 mmu-mir-219b mmu-mir-219c mmu-mir-21a mmu-mir-22 mmu-mir-221 mmu-mir-222 mmu-mir-223 mmu-mir-23b mmu-mir-24-1 mmu-mir-25 mmu-mir-26a-2 mmu-mir-26b mmu-mir-27b mmu-mir-29a mmu-mir-29b-1 mmu-mir-29b-2 mmu-mir-29c mmu-mir-301a mmu-mir-301b mmu-mir-3058 mmu-mir-3060 mmu-mir-3061 mmu-mir-3062
mmu-mir-3064 mmu-mir-3066 mmu-mir-3068 mmu-mir-3069 mmu-mir-3075 mmu-mir-3076 mmu-mir-3077 mmu-mir-3082 mmu-mir-3084-1 mmu-mir-3084-2 mmu-mir-3091 mmu-mir-3092 mmu-mir-3094 mmu-mir-3097 mmu-mir-3098 mmu-mir-30a mmu-mir-30c-1 mmu-mir-30c-2 mmu-mir-30d mmu-mir-30e mmu-mir-3101 mmu-mir-3103 mmu-mir-3109 mmu-mir-3112 mmu-mir-3113
mmu-mir-32 mmu-mir-320 mmu-mir-324 mmu-mir-326 mmu-mir-33 mmu-mir-331 mmu-mir-339 mmu-mir-340 mmu-mir-342 mmu-mir-343 mmu-mir-345 mmu-mir-3473d mmu-mir-3473e mmu-mir-3473f mmu-mir-3473g mmu-mir-3474 mmu-mir-350 mmu-mir-3535 mmu-mir-3569 mmu-mir-3572 mmu-mir-361 mmu-mir-3618 mmu-mir-362 mmu-mir-3620 mmu-mir-363
mmu-mir-365-1 mmu-mir-378a mmu-mir-3971 mmu-mir-423 mmu-mir-425 mmu-mir-451a mmu-mir-466q mmu-mir-486a mmu-mir-491 mmu-mir-500 mmu-mir-501 mmu-mir-505 mmu-mir-5100 mmu-mir-5103 mmu-mir-5104 mmu-mir-5106 mmu-mir-5107 mmu-mir-5113 mmu-mir-5114 mmu-mir-5116 mmu-mir-5120 mmu-mir-5121 mmu-mir-5122 mmu-mir-5123 mmu-mir-5125
mmu-mir-5128 mmu-mir-5130 mmu-mir-5131 mmu-mir-5132 mmu-mir-5133 mmu-mir-5134 mmu-mir-532 mmu-mir-546 mmu-mir-5616 mmu-mir-5618 mmu-mir-5619 mmu-mir-5621 mmu-mir-5622 mmu-mir-5623 mmu-mir-5624 mmu-mir-5625 mmu-mir-568 mmu-mir-5710 mmu-mir-615 mmu-mir-6345 mmu-mir-6359 mmu-mir-6371 mmu-mir-6374 mmu-mir-6387 mmu-mir-6391
mmu-mir-6399 mmu-mir-6400 mmu-mir-6403 mmu-mir-6407 mmu-mir-6418 mmu-mir-6516 mmu-mir-652 mmu-mir-6537 mmu-mir-6541 mmu-mir-664 mmu-mir-671 mmu-mir-676 mmu-mir-677 mmu-mir-678 mmu-mir-686 mmu-mir-6897 mmu-mir-6898 mmu-mir-6899 mmu-mir-6900 mmu-mir-6902 mmu-mir-6903 mmu-mir-6904 mmu-mir-6905 mmu-mir-6907 mmu-mir-6908
mmu-mir-6910 mmu-mir-6911 mmu-mir-6912 mmu-mir-6913 mmu-mir-6914 mmu-mir-6915 mmu-mir-6916 mmu-mir-6918 mmu-mir-6919 mmu-mir-692-1 mmu-mir-692-2 mmu-mir-692-3 mmu-mir-6920 mmu-mir-6921 mmu-mir-6922 mmu-mir-6925 mmu-mir-6928 mmu-mir-6929 mmu-mir-693 mmu-mir-6930 mmu-mir-6931 mmu-mir-6932 mmu-mir-6933 mmu-mir-6935 mmu-mir-6936
mmu-mir-6937 mmu-mir-6938 mmu-mir-6942 mmu-mir-6945 mmu-mir-6946 mmu-mir-6947 mmu-mir-6948 mmu-mir-6949 mmu-mir-6951 mmu-mir-6952 mmu-mir-6953 mmu-mir-6954 mmu-mir-6955 mmu-mir-6956 mmu-mir-6957 mmu-mir-6958 mmu-mir-6959 mmu-mir-6960 mmu-mir-6961 mmu-mir-6962 mmu-mir-6964 mmu-mir-6965 mmu-mir-6966 mmu-mir-6967-1 mmu-mir-6967-2
mmu-mir-6968 mmu-mir-697 mmu-mir-6970 mmu-mir-6971 mmu-mir-6973a mmu-mir-6975 mmu-mir-6976 mmu-mir-6979 mmu-mir-698 mmu-mir-6983 mmu-mir-6984 mmu-mir-6985 mmu-mir-6986 mmu-mir-6987 mmu-mir-6988 mmu-mir-6989 mmu-mir-6990 mmu-mir-6992 mmu-mir-6993 mmu-mir-6994 mmu-mir-6996 mmu-mir-6997 mmu-mir-6998 mmu-mir-6999 mmu-mir-700
mmu-mir-7001 mmu-mir-7002 mmu-mir-7003 mmu-mir-7006 mmu-mir-7008 mmu-mir-7009 mmu-mir-701 mmu-mir-7012 mmu-mir-7013 mmu-mir-7015 mmu-mir-7016 mmu-mir-7017 mmu-mir-7018 mmu-mir-702 mmu-mir-7020 mmu-mir-7021 mmu-mir-7022 mmu-mir-7023 mmu-mir-7024 mmu-mir-7026 mmu-mir-7027 mmu-mir-7028 mmu-mir-7029 mmu-mir-7030 mmu-mir-7031
mmu-mir-7032 mmu-mir-7033 mmu-mir-7034 mmu-mir-7036a mmu-mir-7036b mmu-mir-7037 mmu-mir-7038 mmu-mir-704 mmu-mir-7041 mmu-mir-7042 mmu-mir-7043 mmu-mir-7045 mmu-mir-7046 mmu-mir-7048 mmu-mir-7049 mmu-mir-7050 mmu-mir-7051 mmu-mir-7052 mmu-mir-7053 mmu-mir-7054 mmu-mir-7057 mmu-mir-7058 mmu-mir-7059 mmu-mir-706 mmu-mir-7060
mmu-mir-7061 mmu-mir-7063 mmu-mir-7064 mmu-mir-7065 mmu-mir-7067 mmu-mir-7068 mmu-mir-7069 mmu-mir-707 mmu-mir-7070 mmu-mir-7071 mmu-mir-7073 mmu-mir-7074 mmu-mir-7075 mmu-mir-7077 mmu-mir-7078 mmu-mir-7079 mmu-mir-7081 mmu-mir-7082 mmu-mir-7083 mmu-mir-7084 mmu-mir-7086 mmu-mir-7087 mmu-mir-7088 mmu-mir-7089 mmu-mir-709
mmu-mir-7090 mmu-mir-7091 mmu-mir-7092 mmu-mir-7115 mmu-mir-7116 mmu-mir-7119 mmu-mir-719 mmu-mir-721 mmu-mir-7212 mmu-mir-7214 mmu-mir-7219 mmu-mir-7225 mmu-mir-7237 mmu-mir-7238 mmu-mir-744 mmu-mir-7578 mmu-mir-761 mmu-mir-7646 mmu-mir-7647 mmu-mir-7648 mmu-mir-7649 mmu-mir-7650 mmu-mir-7651 mmu-mir-7652 mmu-mir-7653
mmu-mir-7654 mmu-mir-7655 mmu-mir-7661 mmu-mir-7662 mmu-mir-7663 mmu-mir-7664 mmu-mir-7665 mmu-mir-7667 mmu-mir-7668 mmu-mir-7669 mmu-mir-7670 mmu-mir-7672 mmu-mir-7673 mmu-mir-7674 mmu-mir-7675 mmu-mir-7676-1 mmu-mir-7676-2 mmu-mir-7677 mmu-mir-7678 mmu-mir-7682 mmu-mir-7683 mmu-mir-7687 mmu-mir-7a-1 mmu-mir-8092 mmu-mir-8093
mmu-mir-8094 mmu-mir-8095 mmu-mir-8097 mmu-mir-8098 mmu-mir-8100 mmu-mir-8101 mmu-mir-8102 mmu-mir-8103 mmu-mir-8106 mmu-mir-8107 mmu-mir-8108 mmu-mir-8112 mmu-mir-8114 mmu-mir-8118 mmu-mir-872 mmu-mir-874 mmu-mir-877 mmu-mir-92a-2 mmu-mir-93 mmu-mir-9769 mmu-mir-98

Transcription factor: Kmt2a (lysine (K)-specific methyltransferase 2A)
